ketone biosynthetic process
Arabidopsis thaliana, Gene Ontology annotations

The chemical reactions and pathways resulting in the formation of ketones, a class of organic compounds that contain the carbonyl group, CO, and in which the carbonyl group is bonded only to carbon atoms. The general formula for a ketone is RCOR, where R and R are alkyl or aryl groups.

Identifier: GO:0042181
Synonyms: ketone anabolism; ketone biosynthesis; ketone formation; ketone synthesis
Parent terms: is a ketone metabolic process; is a small molecule biosynthetic process
Child terms with annotated genes: menaquinone biosynthetic process (2); chalcone biosynthetic process (1); vitamin K biosynthetic process (11); quinone biosynthetic process (24)
Aspect: biological process
Evidence codes: IEA electronic annotation

Genes annotated directly (1):
- MENG (S-adenosyl-L-methionine-dependent methyltransferases superfamily protein): involved in, IEA

Further genes annotated to more specific terms (34):
AT1G78620, SPS1, DHNAT1, AT2G20360, NDC1, AT5G57300, ABC4, AT2G03690, ABCD1, ICS2, AT5G09820, C4H, PDS1, EDS16, ABC1, AT1G19140, PHYLLO, EMB2421, 4CL8, GPS1, SPS2, ndhE, TT4, PPT1, COQ3,
AT4G19010, LYC, ECHID, AAE14, APG1, AT3G24200, HST, DHNAT2, AT1G32220
